# vascular endothelial cell response to fluid shear stress

Organism: Bos taurus
Source: Gene Ontology annotations
Aspect: biological process
Evidence codes: IEA electronic annotation

Any response to fluid shear stress in a vascular endothelial cell.

Genes annotated directly (1):
- SOCS5 (suppressor of cytokine signaling 5): involved in, IEA

Identifier: GO:0097699
Synonyms: blood vessel endothelial cell response to fluid shear stress
Parent terms: is a cellular response to fluid shear stress
